Organism: Drosophila melanogaster
Source: Gene Ontology annotations
Aspect: biological process
Evidence codes: IGI genetic interaction; IMP mutant phenotype

Genes annotated directly (32):
- AdipoR (Adiponectin receptor): involved in, IMP PMID:25576925
- AGO1 (Argonaute-1): involved in, IMP PMID:17993467
- alien (alien): involved in, IMP PMID:25119050
- ball (ballchen): involved in, IMP PMID:24876388
- bru1 (bruno 1): involved in, IGI with enok PMID:24120347
- CSN1b (COP9 signalosome subunit 1b): involved in, IMP PMID:25119050
- CSN3 (COP9 signalosome subunit 3): involved in, IMP PMID:25119050
- CSN4 (COP9 signalosome subunit 4): involved in, IMP PMID:25119050
- CSN5 (COP9 signalosome subunit 5): involved in, IMP PMID:25119050
- CSN6 (COP9 signalosome subunit 6): involved in, IMP PMID:25119050
- CSN7 (COP9 signalosome subunit 7): involved in, IMP PMID:25119050
- dpp (decapentaplegic): involved in, IMP PMID:18371381
- enok (enoki mushroom): involved in, IMP PMID:24120347
- fax (failed axon connections): involved in, IMP PMID:29549109
- fng (fringe): involved in, IMP PMID:23895933
- foxo (forkhead box, sub-group O): involved in, IMP PMID:23895933
- gbb (glass bottom boat): involved in, IMP PMID:18371381
- Hrb98DE (Heterogeneous nuclear ribonucleoprotein at 98DE): involved in, IMP PMID:22453833
- InR (Insulin-like receptor): involved in, IMP PMID:29549109
- lili (lilipod): involved in, IMP PMID:26512105
- mxt (mextli): involved in, IMP PMID:23716590
- N (Notch): involved in, IMP PMID:25521289
- Nedd8 (Nedd8 ubiquitin like modifier): involved in, IMP PMID:25119050
- Parg (Poly(ADP-ribose) glycohydrolase): involved in, IMP PMID:22453833
- Pi3K92E (Phosphatidylinositol 3-kinase 92E): involved in, IMP PMID:29549109
- Rga (Regena): involved in, IMP PMID:29887366
- S6k (Ribosomal protein S6 kinase): involved in, IMP PMID:29549109
- shg (shotgun): involved in, IMP PMID:18371381
- Son (Son RNA binding protein): involved in, IMP PMID:29887366
- stwl (stonewall): involved in, IMP PMID:11940096
- Tif-IA (Tif-IA): involved in, IMP PMID:27280787
- yps (ypsilon schachtel): involved in, IMP PMID:32015133

Shown not to apply (1):
- nclb (no child left behind): involved in, IMP PMID:21752937

GO term: female germ-line stem cell population maintenance
The process by which an organism or tissue maintains a population of female germ-line stem cells.
Identifier: GO:0036099
Parent terms: is a germ-line stem cell population maintenance
